# PAK3 (p21 (RAC1) activated kinase 3)

Organism: Homo sapiens
Source: KEA3, Cheng.PPI library
Content: binding partners compiled by Cheng and colleagues

Interacting proteins (14):
PXN MYO6 GIT1 NEDD8 CDC42 RAF1 ARHGEF6 PLK1 RAC1 SYN1 NCK1 ARHGEF7 GIT2 SNCA
